Set: PMC9745174-Table 3.xlsx-GSE43264-red-WNK1 WNK1
Species: Homo sapiens
Database: Enrichr library Rummagene kinases
Study: PMC9745174, GSE43264
Set type: gene sets mined from supplementary tables of open-access papers
Resource: https://rummagene.com/

Genes (55):
- APOA1 (apolipoprotein A1)
- PTPA (protein phosphatase 2 phosphatase activator)
- TCHP (trichoplein keratin filament binding)
- PDCD4 (programmed cell death 4)
- KRT84 (keratin 84)
- MTMR1 (myotubularin related protein 1)
- CPT1C (carnitine palmitoyltransferase 1C)
- LDLR (low density lipoprotein receptor)
- TNFRSF1A (TNF receptor superfamily member 1A)
- VPS37B (VPS37B subunit of ESCRT-I)
- CCNE1 (cyclin E1)
- ARHGEF9 (Cdc42 guanine nucleotide exchange factor 9)
- KRT6A (keratin 6A)
- CCNG1 (cyclin G1)
- TMED10 (transmembrane p24 trafficking protein 10)
- ROS1 (ROS proto-oncogene 1, receptor tyrosine kinase)
- EP300 (EP300 lysine acetyltransferase)
- TP53INP1 (tumor protein p53 inducible nuclear protein 1)
- TSG101 (tumor susceptibility 101)
- ARFGEF1 (ARF guanine nucleotide exchange factor 1)
- PAK2 (p21 (RAC1) activated kinase 2)
- NCOA3 (nuclear receptor coactivator 3)
- PML (PML nuclear body scaffold)
- MX2 (MX dynamin like GTPase 2)
- TRAPPC3 (trafficking protein particle complex subunit 3)
- PRKDC (protein kinase, DNA-activated, catalytic subunit)
- JMJD6 (jumonji domain containing 6, arginine demethylase and lysine hydroxylase)
- KLHL18 (kelch like family member 18)
- JAK1 (Janus kinase 1)
- GATAD2A (GATA zinc finger domain containing 2A)
- PAN3 (poly(A) specific ribonuclease subunit PAN3)
- CTSD (cathepsin D)
- SIK1 (salt inducible kinase 1)
- KRT6C (keratin 6C)
- NOTCH3 (notch receptor 3)
- KRT6B (keratin 6B)
- IL23A (interleukin 23 subunit alpha)
- SNAP29 (synaptosome associated protein 29)
- TBC1D7 (TBC1 domain family member 7)
- MTMR3 (myotubularin related protein 3)
- NLRP5 (NLR family pyrin domain containing 5)
- APAF1 (apoptotic peptidase activating factor 1)
- PLSCR1 (phospholipid scramblase 1)
- SMPDL3B (sphingomyelin phosphodiesterase acid like 3B)
- HTR2B (5-hydroxytryptamine receptor 2B)
- ETS1 (ETS proto-oncogene 1, transcription factor)
- BUB1B-PAK6 (BUB1B-PAK6 readthrough)
- MAP1LC3A (microtubule associated protein 1 light chain 3 alpha)
- STK38 (serine/threonine kinase 38)
- SLC27A4 (solute carrier family 27 member 4)
- PAK6 (p21 (RAC1) activated kinase 6)
- VRK2 (VRK serine/threonine kinase 2)
- C1QBP (complement C1q binding protein)
- CAPN13 (calpain 13)
- MX1 (MX dynamin like GTPase 1)
